Organism: Danio rerio
Source: Gene Ontology annotations
Aspect: biological process
Evidence codes: IEA electronic annotation; IGI genetic interaction; IMP mutant phenotype; ISS sequence or structural similarity

Genes annotated directly (6):
- cnbpa (CCHC-type zinc finger, nucleic acid binding protein a): acts upstream of or within, IMP PMID:21999883
- klhl12 (kelch like family member 12): involved in, ISS
- zeb2a (zinc finger E-box binding homeobox 2a): acts upstream of or within, IGI with ZFIN:ZDB-MRPHLNO-080717-4, ZFIN:ZDB-MRPHLNO-080717-6 PMID:18351671; IMP PMID:18351671
- chd7 (chromodomain helicase DNA binding protein 7): acts upstream of or within, IMP PMID:22363697
- pef1 (penta-EF-hand domain containing 1): involved in, ISS
- kbtbd8 (kelch repeat and BTB domain containing 8): involved in, ISS; IEA

Further genes annotated to more specific terms (4):
wnt8a, tfec, tfap2a, kat6a

GO term: neural crest formation
The formation of the specialized region of ectoderm between the neural ectoderm (neural plate) and non-neural ectoderm. The neural crest gives rise to the neural crest cells that migrate away from this region as neural tube formation proceeds.
Identifier: GO:0014029
Parent terms: is a epithelial to mesenchymal transition; is a anatomical structure formation involved in morphogenesis; part of chordate embryonic development
Child terms with annotated genes: neural crest cell fate commitment (5)
